Organism: Caenorhabditis elegans
Source: WormEnrichr library GO Cellular Component AutoRIF Predicted zscore
Set type: genes predicted for the term from their co-expression with genes already linked to it

Genes (200):
abch-1, acr-12, acr-14, aexr-1, agr-1, apt-9, aptf-1, arl-3, ast-1, bbs-1, bbs-2, bbs-4, bbs-5, bbs-8, bbs-9, bkip-1, bus-17, bus-18, C03A3.1, C11H1.7, C14A11.5, C15C7.4, C23G10.10, C27A2.8, C29H12.6,
C33A12.4, C35A5.11, C50B8.4, C56G2.4, calf-1, ccdc-149, ceh-22, ceh-31, ces-1, che-11, che-13, che-2, cka-2, clhm-1, cpna-5, cup-4, cutl-10, cutl-13, cutl-24, cutl-26, cutl-3, daf-10, daf-19, dhhc-11, dma-1,
dmd-4, dyf-1, dyf-13, dyf-18, dyf-6, dylt-2, E04F6.10, F07A5.4, F09G8.5, F13E9.11, F21C10.3, F26E4.3, F28E10.1, F32D1.3, F36H1.11, F43G6.8, F44G4.7, F52B10.3, F53G12.4, F54F11.1, F56F10.2, F57C7.4, F59B2.9, fax-1, fbxa-137,
flp-34, gcy-8, glr-1, glr-8, gpr-158, H10D18.1, H23L24.1, hda-11, hhat-1, his-41, hlh-13, hlh-32, hot-5, hot-6, ift-139, ift-20, ift-74, ifta-2, inpp-1, ins-6, islo-1, jbts-14, jkk-1, K01C8.2, K02E10.6,
K02F2.5, K04F10.2, K07C11.10, K10C2.12, kvs-2, lgc-20, lgc-25, lgc-26, lgc-27, lgc-28, lgc-4, lim-4, lim-7, lin-11, lntl-1, lron-6, mab-9, madd-4, mapk-15, mcp-1, mec-3, mec-7, mks-2, mks-3, mksr-1,
mksr-2, nep-16, nhr-183, nhr-194, nhr-56, nmgp-1, nphp-1, nssp-25, osm-12, osm-5, osm-6, R01H2.8, R07E5.17, rgs-3, ric-19, rig-5, sad-1, scpl-3, sfrp-1, sgca-1, sgcb-1, sgn-1, shk-1, sol-1, sphr-1,
srd-32, sre-23, srlf-27, stn-2, syd-1, syd-9, T06G6.3, T27A10.2, tbc-18, tbc-7, tctn-1, tmem-132, tmem-231, tsp-7, twf-2, ugt-56, ugt-59, unc-115, unc-14, unc-24, unc-3, unc-30, unc-38, unc-42, unc-86,
ven-1, vps-25, W02C12.2, W03G11.4, wdr-60, xbx-1, xbx-4, Y102A11A.9, Y110A2AL.4, Y116A8C.3, Y47G6A.32, Y57G11C.22, Y6B3B.7, Y71F9B.9, Y73F8A.5, Y9C2UA.1, ZC132.11, ZC449.2, zchc-1A, zig-8, ZK287.1, ZK792.7, ZK813.5, zmp-5, znf-474

Set: axonemal microtubule (GO:0005879)
